Organism: Rattus norvegicus
Source: Gene Ontology annotations
Aspect: cellular component
Evidence codes: IBA biological aspect of ancestor; IEA electronic annotation; ISO sequence orthology; ISS sequence or structural similarity

Genes annotated directly (9):
- Esrrb (estrogen-related receptor beta): colocalizes with, ISS | part of, ISO
- Ints11: part of, ISS; ISO
- Ints12: part of, IBA; IEA; ISO
- Ints15: part of, IBA; IEA; ISO
- Ints4: part of, ISO
- Ints6: part of, IBA; IEA; ISO
- Ints8: part of, IBA; ISO
- Ppp2ca (protein phosphatase 2 catalytic subunit alpha): part of, ISO
- Ppp2r1a (protein phosphatase 2 scaffold subunit A alpha): part of, ISO

Genes annotated directly: part of, IEA; ISO (7):
Ints10, Ints13, Ints14, Ints3, Ints9, Nipbl, Sem1

Genes annotated directly: part of, IEA; IBA; ISO (4):
Ints5, Ints7, Ints2, Ints1

GO term: integrator complex
A protein complex that stably associates with the C-terminus of RNA polymerase II and mediates 3'-end processing of small nuclear RNAs generated by RNA polymerase II.
Identifier: GO:0032039
Parent terms: is a nuclear protein-containing complex
